Organism: Homo sapiens
Source: Harmonizome dataset TargetScan Predicted Conserved microRNA Targets
Set type: microRNA
Association: target gene-microRNA associations predicted using conserved miRNA seed sequences
Measurement: association by computational motif search

Genes (1415):
VMP1, ATP7A, SLK, DLX3, HERC3, ZNF599, ZCCHC14, GUCY1B1, NOG, RORC, LTAP1, UBR3, MSRB3, HOXB2, SSH1, TBC1D8B, TTPA, POPDC1, E2F7, ATP11A, FGD6, SPOCK2, SIX4, FRMD6, MICAL2,
CAPN10, LRP1B, MAL, ADGRB3, TOX2, SRGAP1, ANO2, KRR1, RFFL, CHIC1, RWDD2A, ARG1, B2M, H3-3A, SMYD4, TCF21, AP1S3, PLXND1, HNRNPH3, C5orf47, POFUT4, LUZP2, SMURF1, ETNK1, NR2C1,
ATP1B1, NUDT2, OSBPL6, DIPK2A, THAP2, ANKRD29, EPAS1, SLC35D3, WNT11, RERE, C2CD5, CEP57L1, RANGRF, CNEP1R1, BLCAP, ZNF513, ZNF75D, RBM24, CYP26B1, CDH12, DSCC1, WDHD1, FBXL3, PDGFRA, TRIM25,
NPAS4, LHX1, ABCA1, ATP8B1, GCC2, MED17, CALN1, ATXN7L2, MED28, FAM162B, ZNF777, ARID1A, ZNF831, SLC17A1, PXYLP1, CFAP69, ZFPM2, CNTNAP1, ACTC1, KLHL9, PRNP, PAQR3, MAP4K3, SPAG9, PRPF40A,
ACTR3, ATF1, CACNA1B, RNH1, USP25, ADAMTS1, ATP13A3, TVP23C, TVP23B, RB1CC1, C1QTNF3, CWC25, LDB2, PLEKHA3, SH2D1A, BRD1, MYF5, UBE2D1, EDNRB, ACTR10, DNAJC25, ARHGEF6, IQSEC1, MAP3K1, TENM3,
PRDM8, GNG13, ZBTB37, TNS1, SENP5, ALS2, KLF10, ELAVL2, SYNJ1, VPS54, SLC1A2, OTUD4, NHLH2, FAM13B, ENTPD1, CAMTA1, JAK1, IGFBP3, TMEM108, RUNX1T1, PHC1, DDX5, BOD1L1, RRM2B, LYPLA1,
ISY1-RAB43, SNX3, GLCE, MZT1, H1-0, ZNF503, TOM1L1, RAB43, PTPRE, RAB11A, KCNQ3, CADM3, SHISAL1, SLC25A32, IPMK, TUT4, REV3L, ZNF677, IRF2BP1, POLR1F, MED12L, ASCL1, C16orf54, IRS1, ZBTB41,
ZBTB43, COG3, WIPF1, SIVA1, TRIOBP, CAPN7, ADIPOR2, GULP1, DEK, TAFA1, SVIL, HYCC1, CIT, AKAP19, MACF1, SCARB2, PTPRB, GAS7, SUMO2, SLC12A5, DUSP2, SH3KBP1, UGDH, OGT, KICS2,
DMD, OCRL, NPAT, ZKSCAN7, PAIP1, XPOT, RHOA, RPS6KA5, UBE2Z, CEPT1, SNTB2, CSMD3, ARHGAP35, KIAA1586, BNIP2, ZCCHC8, NECAB1, RBBP6, C21orf91, TBC1D9, ARMC8, FAM91A1, APBB3, POU3F1, CD109,
RCN2, SETD3, STK35, API5, RNF7, KCNE3, SIRT7, MED14, CNTNAP2, ZNF664, ELAVL4, CHMP7, RSF1, YY1, MARCHF2, RIMBP2, PLAGL2, GTF3C2, RAB11B, IRF9, LRP12, ANKIB1, SSBP2, NFATC3, SERBP1,
MAGI3, SPCS2, ST6GALNAC3, DIAPH2, SIAH2, FHL2, KCNK1, BTBD10, TMEM167A, U2SURP, ARRDC3, CPNE8, ZNF770, SERINC3, ODF2L, PLAT, LMTK2, HDLBP, ZXDA, NSG2, IRF2BPL, GALNT13, CAST, TOPORS, RETREG2,
CLCN5, HIPK1, CD69, IGF2BP3, SLC30A4, DIPK1A, FIGN, CERT1, ING3, NPNT, SACS, ID2, METTL9, UBE2E3, FBXO21, SELENOT, ZNF516, SAMTOR, SBDS, DHX35, PBX1, TSC22D2, SNX6, APLN, RWDD4,
HOMER1, SLC6A6, CLDN23, BHLHE41, CEP128, IFFO2, ZC3H12C, MAML1, MORC2, NEK7, JCAD, SUN1, DLG1, POGLUT3, SLIT1, TERF1, DIO2, SH3RF3, CRY2, FBXO3, TSEN15, LAMC1, PLEKHG4, SIX2, SORT1,
ASB7, CEACAM1, STX11, SUOX, SEC63, PDK4, FBN1, USP15, EPHA3, CXADR, FBXO46, TMEM67, FGF12, TMEM39A, MYO10, CNN3, FBRSL1, RCOR3, NIPA1, CEP85L, ABAT, CALM1, KCTD15, LSM5, RBM25,
TLCD5, CDH8, HS3ST3B1, APPBP2, DBF4, POSTN, SLC20A2, EFNA2, HNF4G, ATP2B3, PM20D2, SPRY2, SHANK3, ADGRL3, ATAD1, F2RL1, CCDC59, PRP4K, ZFC3H1, MYRIP, ADAMTS18, ZFYVE26, CDK12, RPS6KA3, ACIN1,
FDX1, CDH1, ARHGEF40, NKX3-2, TAB2, CLDN22, BTBD1, KRIT1, CRNKL1, NECTIN1, MOB1B, HELZ, PREX1, BICRAL, POLK, SPIN1, RASSF3, MFAP3L, PLP1, SCMH1, DNAJC2, LRFN4, ARL5A, ICE1, IL4,
TAF8, MPPED2, SOCS3, GTF2E2, KAT6B, HPSE, ADPGK, FOXN2, TAP1, AMMECR1, LIMCH1, BCL2L2, EWSR1, REST, TM7SF3, SMAD2, H3-3B, TRRAP, IER5L, GSAP, PUM1, DSCAM, DLL4, ZBTB34, TRIP4,
MAP9, FRAS1, CNTN3, ANO6, SPCS3, BCL11A, TGDS, NUCKS1, MEIS2, RASA3, ZC3H12B, NRARP, MAT2A, SECISBP2L, TMEM132D, PALM3, ACE, ALKAL1, SDK2, COX17, HEATR4, NR3C1, EIF2AK3, TRANK1, SAMD12,
NCAPD3, MOSPD1, PACRG, EFCAB14, F13B, CLDND1, OSM, CEP350, LRRFIP1, IGSF11, CDC42SE2, NUP88, SLC35E2A, FBXL16, HMGN5, HMGN2, ATXN7, NEXMIF, IARS2, MISO1, RBL2, KLHDC3, NFKB1, STAT5B, DNAJC19,
RNF146, NRG1, PAX3, SLC6A1, ANGPT1, GREB1, DNMBP, XRN1, ID3, SLC7A11, OTP, PNO1, TCEAL9, RNF125, DHH, RORA, IFNG, KMT5A, BMP4, G2E3, HERPUD2, BICDL1, ITFG1, LRRCC1, PRPF40B,
UNC5C, DRD1, NDNF, CMTM6, REV1, TFDP1, STOML3, WDR26, EN2, ATP8B2, HMGN4, MCC, TCP1, SLC16A9, N4BP2, YES1, STK17A, KIT, TMEM237, DPP9, DLGAP1, SMIM17, ERO1B, ESYT2, DLL1,
HLTF, GOLT1B, DNAJC27, DCAF12, ZNF395, GALNT7, PDE8A, INTS2, DNAJA2, GABPA, RIPOR2, SYDE2, NPHP3, SLC25A12, SNX29, CCND1, SULT1B1, HOXA10, ADGRL2, EMP1, TNR, KRT5, FOXP1, LRRFIP2, VPS37A,
ADAMTS16, NCEH1, NOTUM, IRAK3, TMEM248, DDX42, LRRC8B, USP28, ADAMTS5, ADAMTS2, SMOC1, RERG, DESI2, DESI1, THG1L, CEP85, CREBBP, PHIP, ITGA6, NID1, ZNF514, AGAP1, SPRED2, EGR1, ACADSB,
SKP1, PCYT1B, RPRD1A, ATP6V1C1, PPP1R12B, ZFYVE16, MAP3K2, ARHGEF26, FST, ANKRD10, CEP68, COQ10A, SOX3, SMARCAD1, RAD23A, ZMAT5, PLPPR5, HHEX, ZSWIM6, BCL10, PDIK1L, CDC42BPA, TMOD1, DHX40, LIN7C,
SKI, CNOT12, LHFPL3, PPP4R4, B3GALNT2, HAGH, UNKL, C8orf34, PGR, GARRE1, ZC3H6, CLMB, DNAJC18, MFHAS1, GRK2, FBXO30, ZHX2, KCNJ16, GALNT18, VPS37C, LIN54, SETD1A, MCMBP, MYO1C, EVI5,
DAAM2, SZRD1, PRKCA, BAZ2A, ABHD13, STRN3, ACSL1, ZIC2, RAB33B, SLC17A5, C2CD4C, PIK3C2A, SLC71A2, ALDH1A3, NET1, USP13, PSIP1, TENT4B, CWC22, LMX1A, USP18, SIAH1, KRT6A, SYAP1, ANKRD33B,
ATOSB, MATN3, ICAM5, ADAMTS19, WWC3, EFNA4, GPR137B, ATXN2, ANKRD27, ASF1A, MED27, TANC2, ZBTB11, OVOL1, RBMS1, RBPMS, ZNF839, SIPA1L2, TOMM40, PLA2G4E, ASH1L, LRIG1, POPDC3, NPTX2, SMAD4,
FAXC, MID1, SUZ12, TMEM245, ZDHHC17, HIVEP2, STK39, ITGA9, CPEB4, DLGAP2, NRP1, IL1A, MIDEAS, WDR43, DYNC2LI1, PTPRZ1, SLITRK4, DLG2, SETD1B, JAM3, PTK2, GLIS2, PARM1, DCUN1D5, ABCC5,
TBX5, SMTNL2, FERMT2, CBX1, GNA13, PRDM16, EDEM1, CD163, NHLH1, PTPN14, PPP3CB, PCSK2, NOTCH1, CASD1, RNF126, ANP32E, FNIP1, LRIG2, ANGPTL1, PITX2, NR4A3, ANKRD40, SP4, MYO1B, CDK17,
TLX1, ZNF10, CRTC3, CADPS, LCMT2, ERI1, NT5C3A, STIL, PLEKHA1, CLINT1, TEAD1, STT3A, TCEA1, ASAP2, YAF2, PDCD4, ECM2, ZNF654, EPN2, EDEM3, FGF23, ZNF740, SLC2A4RG, ORC4, JADE1,
SLC71A1, SEMA4D, B3GAT1, PCDH20, ELP5, SLITRK2, MOB4, SMARCC2, HSPE1-MOB4, RSBN1, PRKRA, HECW2, CASK, SLC16A6, THRAP3, ZNF662, CLIP4, GAS1, SETX, DPY19L3, ANKRD13D, OCLN, C9orf40, CADM2, TRAPPC2,
TWF1, TRPM7, NEUROD4, FGFR4, VPS4A, FCGR2B, ARID1B, PCSK1, XRCC5, SLC4A7, INO80, NPTN, DCAF5, ARHGAP23, PTBP1, AGPAT2, DR1, PCGF3, ZNF106, SCAPER, LRRC57, ENOPH1, PWWP3B, GNPDA2, KDM4A,
PRKAR2B, RNGTT, THRA, ZNF592, TMEM138, USF3, ZNRF2, ABHD17C, RCC1, PDE10A, SLC25A26, XTBD1, SENP6, KATNIP, TIAM1, CLTC, CCNG2, BRSK2, ATP2B1, SLC2A1, ALX4, ZFHX4, AFF3, ADGRF2P, CYP20A1,
DNAJB6, ST8SIA5, KSR2, LMO7, PPP3R1, ASIC4, ZNF652, ZNF384, SLC38A3, SLC17A8, ZDHHC20, AGO1, DNAJB1, CREB5, MYO1E, MYO16, ERP44, TLK1, SLCO4C1, RUNDC3B, ZNF282, CXCL14, NUP58, BANP, GJB6,
UBALD2, KCNMA1, ABCD2, MAFF, ZNF345, HAS3, SLC33A1, GASK1B, ARL5B, KCNG3, ABI1, IL20RA, TRERF1, FZD3, CEP70, PTPN5, INPP5A, RYBP, PMP22, F3, ITCH, FGR, RASGRP3, TLR10, HIPK2,
CHFR, IL12A, CANX, SAYSD1, HOXB5, PRKX, GPT2, VCL, HIPK3, STX7, SGTB, TMEM198, DUSP19, KATNB1, VEZT, C1orf52, GRID1, CASZ1, PIP5K1B, SYT6, CDPF1, LRATD2, TULP4, FAM117B, PUS7,
SBF2, GFPT2, C12orf75, RAB1A, NFE2L1, FHIP2A, MYH10, MDC1, TMOD3, PPP3CA, NKAIN1, ROCK1, TEAD3, ACOX1, ATP6V0C, KCNH8, SAR1B, SGCD, CDK5R1, KDM6A, EPC2, AP3B1, CHUK, LIMS1, ALDH1A2,
CDC73, SCN1A, SMIM15, TEAD2, MTUS2, CCNDBP1, SERINC5, TMEM64, DDHD1, AP3M1, MET, CLK2, JPH1, GNPTAB, RPP14, KANSL1, CHD7, PRDM13, SLC43A1, RBM3, MED13, OLFM3, GOLGA1, ESM1, ELOC,
STYX, ZBTB21, KDM4C, SLC7A14, BAIAP2L1, SMAD7, KIF1A, NR4A2, RPS6KA4, TJP1, B3GALT6, COBL, RIMOC1, ZSWIM5, LDB3, PHF14, USP7, FAT3, MAPKBP1, ARHGAP29, NEK6, MAP4K4, ATP2A1, COX11, CORO1C,
SLC30A9, LRRC55, PPARGC1B, IDE, PAN2, PHF8, WDR44, LDLRAD4, ST8SIA2, PCBP1, SCN7A, SLC12A2, AIMP1, NTM, RAB6A, WDR76, FSTL4, SDC3, TMEM35A, MARCKSL1, NR2C2, GRIA2, PRICKLE1, PKNOX1, PKNOX2,
C1GALT1, NCOA3, RIF1, STIM2, PCDH10, PEDS1, NCAM2, BRAP, RBFOX2, EMC8, EFNB2, CEP57, RGS7BP, SMC5, ZMYM3, GLIPR1, TMEM33, APPL2, FSTL5, TSC1, NEUROD1, GPD2, GRM5, PCGF2, UBE2V2,
TMEM240, GRHL2, RANBP2, RGMB, TMEM106B, LPCAT1, ILF3, ADARB1, CIAO1, RALB, SREBF1, PCBP2, SYT1, CFAP418, VAV1, CABP7, NDFIP2, ZMYND11, KDELR1, WDR37, PPM1B, UTY, OSTM1, TRAPPC8, KLHL2,
FAM120C, IL6ST, CDK13, NUDT11, CACNB4, FREM2, FAR1, CCDC47, CTDSPL2, EFNB1, DDN, FA2H, TMEM170B, TSPAN3, STX16, C6orf132, ARHGAP24, ANKRD13C, PUM2, COMMD3-BMI1, EIF2S1, WASF2, KDM6B, SNX9, SRSF6,
CISD3, IVNS1ABP, BMI1, SATB1, LSM8, GRIA4, RAB22A, GRB10, ZNHIT6, FOXO4, CAMSAP2, SLC30A6, OSBPL9, CD40LG, C3orf80, ANKRD28, BAK1, PRRC1, ADCY6, CRKL, TBC1D15, SUCO, LRCH4, USP24, PAK2,
PALLD, PCSK6, EGR3, TMED7, KLF3, KDM7A, ICMT, APPL1, FGF7, ETV6, NEUROG2, ACVR1C, ENAH, PIK3AP1, ITPR2, POU2F1, PAFAH2, TSPAN14, RGS4, ENC1, IKZF2, TSHZ3, AGFG1, CYLD, KMT2D,
PLEKHG5, PTP4A1, LSM12, PDS5A, VGLL3, VGLL4, FLRT2, IL10, EMP2, DAPK1, RTN4RL1, CALD1, GNAZ, GTPBP1, CHL1, IGF1, MIA3, TMEM182, IPO7, SGIP1, ATG4C, SLC6A8, LTN1, KPNA3, XIAP,
MYCL, EIF3J, GREM2, ARL4D, MAFG, ALCAM, FGD4, IRF1, STRN4, AFF4, TMEM201, ETV5, FBXL17, BEGAIN, EIF1AX, LRRC59, MYT1L, TAB3, PDE12, ESCO2, FAM204A, KLHL8, IGDCC4, TUSC1, SNTB1,
DOT1L, HAPLN1, MOB3B, YTHDF3, RIC1, MGAT4A, DCX, PCDH18, RIC8B, ZNF618, COLGALT2, KCNAB1, SMCHD1, DLC1, GPR82, LIFR, DCC, POGZ, MTPN, DNAJC11, STXBP5L, THAP3, RRAGD, HS2ST1, SEZ6L,
PTCH1, TAPT1, FRS2, CDON, SREK1IP1, MAPK8IP2, TSHZ2, URB1, RPS6KA6, DTX3L, SEC23IP, PRRG1, CYP4V2, KLHL15, NADK2, PITPNB, QSER1, GK, TBC1D22B, VEZF1, TGFBR3, MTMR9, KCNA1, NFYB, HDAC4,
PAG1, PURB, UBR5, MYNN, SLC35E1, RDH10, ERLIN2, PLSCR4, SLC26A2, UBXN7, SMLR1, KDM1B, HNRNPU, AHR, PEAK1, SLC24A2, TRAF3, SNAP29, MTDH, PHF21A, AP4E1, GEMIN8, LPP, STAG2, MAST3,
SNRK, USP47, PDS5B, CLDN11, ANTXR1, MDGA2, ZDHHC21, LRP2BP, ARL4A, PHLDA1, CUX1, DBT, STRN, FGF2, ANKRD12, LBR, SAP30L, FREM1, CCDC68, STAM2, MYBL1, KBTBD12, CALCR, STK24, HSDL1,
PDCD6IP, PIP5K1C, LRP8, SDC2, FAM131B, TNRC6C, DENND1B, AK3, DTNA, HYCC2, ASPH, KCNJ2, CABLES1, CAPRIN1, PAN3, NFIA, COPS2, MAP3K13, XPO4, TCF4, UBE2W, SBNO1, ZDHHC15, ZNF24, IGF1R,
CCND2, RLIM, PCNX1, SYNCRIP, NFYA, ZBED4, WWTR1, ATP2B4, UBN2, PDE4B, GIPC2, GLUL, BRWD3, CCDC6, CPD, ONECUT2, GOPC, GNG12, KIAA0408, MTCL3, SMARCA5, SYT14, SEC62, MTR, PCDH19,
LEPROT, NPTX1, RUNX1, SAMD4A, PALM2AKAP2, PLEKHM3, STX6, ZNF518B, MEX3A, KCMF1, ZNF148, DSC3, CAMK2A, KLHL3, PTAR1, SWAP70, ACVR2B, RASSF8, UVRAG, SLC2A13, ZBTB44, ATXN3, QKI, PI15, GOSR1,
FAM168B, OTUD7B, SLC5A3, FOXO3, MAF, CPEB3, NR1D2, SHISA6, NUDT4, TMTC3, PRRG4, CSRNP3, NFAT5, SHC3, LRRC8C, CREBZF, USP46, SOWAHC, ANKH, RBM33, TMEM26, SPRY3, YIPF6, SHANK2, KPNA4,
SPTLC2, MPP7, ETV1, PTGER3, ARHGAP5, ZMYM2, NFIB, BPNT2, MBNL3, GK5, ARL4C, DIXDC1, AGPS, BCLAF3, GRK3, AAK1, BBX, CREBRF, HNRNPA3, UBL3, VAPA, ANO5, DIP2B, CHST11, EIF5A2,
C3orf70, AGPAT5, APH1B, MACROD2, ARPP19, HMGB1, C1orf116, EAF1, RAB27B, SV2B, SGMS2, LCOR, VAMP4, SLC30A7, BACE1

Gene set: hsa-miR-340
microRNA 340. microRNAs (miRNAs) are short (20-24 nt) non-coding RNAs that are involved in post-transcriptional regulation of gene expression in multicellular organisms by affecting both the stability and translation of mRNAs. miRNAs are transcribed by RNA polymerase II as part of capped and polyadenylated primary transcripts (pri-miRNAs) that can be either protein-coding or non-coding. The primary transcript is cleaved by the Drosha ribonuclease III enzyme to produce an approximately 70-nt stem-loop precursor miRNA (pre-miRNA), which is further cleaved by the cytoplasmic Dicer ribonuclease to generate the mature miRNA and antisense miRNA star (miRNA*) products. The mature miRNA is incorporated into a RNA-induced silencing complex (RISC), which recognizes target mRNAs through imperfect base pairing with the miRNA and most commonly results in translational inhibition or destabilization of the target mRNA. The RefSeq represents the predicted microRNA stem-loop. [provided by RefSeq, Sep 2009] (NCBI Entrez Gene Database, 442908)
Link: http://www.targetscan.org/cgi-bin/targetscan/vert_70/targetscan.cgi?mirg=hsa-miR-340
